SCEL (Homo sapiens): relations recorded in curated interaction databases

SCEL interacts with AGPAT1 (BioGRID) [PMID 33961781]; APP (BioGRID) [PMID 21244100, 21832049]; BRD1 (BioGRID) [PMID 31753913]; C18orf21 (BioGRID) [PMID 33961781]; CCR1 (BioGRID) [PMID 33961781]; CCT8 (IntAct/BioGRID) [PMID 30021884]; CDH1 (BioGRID) [PMID 25468996]; DAPK1 (IntAct/BioGRID) [PMID 29513927]; ENG (IntAct) [PMID 31540324]; FNDC5 (BioGRID) [PMID 33961781]; FRMD1 (IntAct/BioGRID) [PMID 28514442, 33961781]; FXR2 (IntAct/BioGRID) [PMID 25416956, 31515488]; GOLGA2 (IntAct/BioGRID) [PMID 21516116, 25416956]; HSF2 (BioGRID) [PMID 33961781]; KIFC3 (IntAct/BioGRID) [PMID 25416956]; LRRK1 (IntAct/BioGRID) [PMID 24947832, 29513927]; LRRK2 (IntAct/BioGRID) [PMID 29513927]; MTUS2 (IntAct/BioGRID) [PMID 25416956]; NMI (IntAct/BioGRID) [PMID 21516116, 25416956, 32296183]; OR2A4 (BioGRID) [PMID 33961781]; PRXL2A (BioGRID) [PMID 33961781]; PTPRD (BioGRID) [PMID 22305495]; RAB11B (IntAct/BioGRID) [PMID 28514442]; SFN (IntAct) [PMID 15778465]; SOX2 (BioGRID) [PMID 34732716].
SCEL interacts with SRRT (BioGRID) [PMID 33961781]; SSUH2 (BioGRID) [PMID 33961781]; STK11 (BioGRID) [PMID 33961781]; STX17 (BioGRID) [PMID 33961781]; TAF1 (BIND) [PMID 12808131]; TBC1D22B (BioGRID) [PMID 33961781]; TSC22D2 (BioGRID) [PMID 27337956]; TSGA10 (IntAct/BioGRID) [PMID 25416956]; TXNIP (BioGRID/HPRD) [PMID 14632196]; WDTC1 (BioGRID) [PMID 37689310].